ATF4 human tf ARCHS4 coexpression
Homo sapiens, Enrichr library ARCHS4 TFs Coexp

Set type: genes whose expression correlates most with the named gene across public RNA-seq samples
Resource: http://amp.pharm.mssm.edu/archs4

Genes (299):
AARS1, ACIN1, AEN, AHCY, AKT1, AKT1S1, ALYREF, ANAPC2, ANKRD52, AP3D1, APH1A, ARFGAP1, ARHGDIA, ASNS, ATAD3A, ATXN1L, ATXN2L, ATXN7L3, AXIN1, B4GALT2, BAG6, BAX, BCOR, BOP1, BRD2,
BTBD2, CAD, CARM1, CCAR2, CDC25A, CDC37, CDK16, CDT1, CEBPG, CENPB, CHAF1A, CHD4, CHERP, CHMP4B, CHTF8, CIZ1, CLASRP, CLUH, CNOT3, CPSF1, CPSF7, CSNK1E, CSNK1G2, CTDNEP1, DAZAP1,
DCAF15, DDX21, DDX39B, DDX42, DDX54, DHX37, DHX38, DLST, DUS1L, DVL1, E2F1, EDC4, EEF1G, EEF2, EIF3B, EIF3D, EIF3G, EIF4G1, EIF4H, ELK1, EMD, ENTR1, ERF, ETF1, FAM168B,
FBXL19, FKBP4, FOXC1, FUS, GANAB, GARS1, GATAD2A, GCN1, GLYR1, GNB1, GSK3A, GTF3C1, GTPBP1, GTPBP2, H1-10, H2AX, HASPIN, HCFC1, HDGF, HDLBP, HIRA, HNRNPAB, HNRNPUL1, HNRNPUL2, HSPA9,
HYOU1, ICMT, ILF3, ILRUN, INCENP, INO80E, INPPL1, IPO4, IPO7, IRAK1, IRF2BP1, IRS4, KDM5C, KHSRP, KIFC1, KLF16, KLHL15, KPNB1, LARP1, LMNB1, LMNB2, LONP1, LSM14B, MAFG, MAP2K2,
MAPKAPK2, MARS1, MAZ, MBD3, MCM2, MDC1, MEPCE, MID1IP1, MOGS, MTA1, MTA2, MTHFD1L, MTHFD2, MYBBP1A, MYBL2, NACC1, NCAPD2, NELFB, NEURL4, NFE2L1, NME2, NMT1, NOC2L, NOP14, NOP9,
NPM3, NUP153, NUP205, NUP210, P4HB, PABPC4, PABPN1, PDAP1, PDCD11, PES1, PFDN6, PHB2, PHGDH, PIM3, PIP5K1A, PKN1, PLAGL2, POLG, POLRMT, POM121, PPAN, PPIF, PPP1R14B, PPP1R8, PPP6R1,
PRKCSH, PRPF19, PRPF8, PRRC2A, PSMD3, PTBP1, PTPA, PYCR1, PYCR2, RAB35, RABL6, RAC3, RAD23B, RANGAP1, RAVER1, RCC1, RCC2, RECQL4, REPIN1, REXO1, RNF187, RNF40, RPL10A, RPL12, RPL23AP42,
RPL27, RPL29, RPL4, RPL7A, RPL8, RPS11, RPS17, RPS2, RPS2P5, RPS7, RPS9, RPSA, SCAF1, SCRIB, SCYL1, SEC61A1, SENP3, SERBP1, SESN2, SETD1A, SF1, SF3A1, SF3A2, SF3B2, SH3GL1,
SHMT2, SLC1A5, SLC39A7, SLC3A2, SLC4A2, SLC7A1, SMARCD1, SMARCD2, SMG5, SMPD4, SNAPC4, SND1, SNRNP70, SNRPA, SPINDOC, SREBF2, SRF, SRM, SRRT, SSRP1, STK11, STRN4, SUPT5H, SUPT6H, SYMPK,
SZRD1, TAF15, TAOK2, TCF3, TCOF1, TFDP1, THOP1, TKT, TMEM259, TNFRSF10B, TNPO2, TOMM20, TOMM40, TRAF4, TRAF7, TRAP1, TRIB3, TRIM28, TTLL12, U2AF2, UBE2E1, UBE2M, UBE2S, UBQLN1, UBTF,
UPF1, USF2, USP19, USP36, USP5, VARS1, WDR5, XAB2, XPOT, YARS1, YBX1, YKT6, YRDC, ZBTB12, ZC3H7B, ZDHHC5, ZMYND19, ZNF282, ZNF598, ZNF664, ZNF703, ZNF768, ZNF777, ZNF787
